Disease: Penetrating Wounds
Species: Mus musculus
Database: Rat Genome Database disease ontology annotations
Description: Wounds caused by objects penetrating the skin.
Identifier: DOID:9000656
Synonyms: Penetrating Wound
Parent terms: is a Wounds and Injuries
Child terms with annotated genes: Penetrating Head Injuries (5); Penetrating Eye Injuries (3)
Evidence codes: IDA direct assay; IEP expression pattern; IMP mutant phenotype; ISO sequence orthology

Genes annotated directly (16):
- C3 (complement component 3): treatment, ISO PMID:22007700
- Cd36 (CD36 molecule): IEP PMID:21803601
- Cd40lg (CD40 ligand): treatment, ISO PMID:25153915
- Cxcl12 (C-X-C motif chemokine ligand 12): IMP PMID:17950070
- Epo (erythropoietin): treatment, ISO PMID:21326299
- Fgf10 (fibroblast growth factor 10): treatment, ISO PMID:10417753
- Hgf (hepatocyte growth factor): ISO from CTD PMID:12890377
- Icam1 (intercellular adhesion molecule 1): ISO PMID:20638379
- Il10 (interleukin 10): ISO PMID:26101070
- Mmp3 (matrix metallopeptidase 3): ISO PMID:21649785
- Pecam1 (platelet/endothelial cell adhesion molecule 1): IDA PMID:22615899; ISO PMID:22092840
- Pgf (placental growth factor): IDA PMID:17194893
- Serpine1 (serine (or cysteine) peptidase inhibitor, clade E, member 1): ISO PMID:25794881
- Slpi (secretory leukocyte peptidase inhibitor): ISO PMID:22020578
- Tnf (tumor necrosis factor): ISO PMID:26101070
- Xdh (xanthine dehydrogenase): treatment, ISO PMID:8121173

Further genes annotated to more specific terms (8):
- Rgma (repulsive guidance molecule family member A)
- Fgf2 (fibroblast growth factor 2)
- Vim (vimentin)
- Neo1 (neogenin)
- Gfap (glial fibrillary acidic protein)
- Pdgfb (platelet derived growth factor subunit B)
- Entpd1 (ectonucleoside triphosphate diphosphohydrolase 1)
- Fgfr1 (fibroblast growth factor receptor 1)
